Spermophilus alashanicus: curated Gene Ontology annotations
Source: UniProt-GOA
Evidence codes: ISS sequence or structural similarity

mitochondrial inner membrane (cellular component, GO:0005743)
- MT-CYB (Cytochrome b): located in, ISS
